Compound: ALBENDAZOLE
Species: Homo sapiens
Database: Probes & Drugs

Targets (14):
- TUBA1A (tubulin alpha 1a): inhibitor
- HPGD (15-hydroxyprostaglandin dehydrogenase): biochemical pActivity 5.2
- KCNH2 (potassium voltage-gated channel subfamily H member 2): biochemical pActivity 4.98
- TUBB4B (tubulin beta 4B class IVb): inhibitor
- NPSR1 (neuropeptide S receptor 1): biochemical pActivity 4.6
- CYP1A2 (cytochrome P450 family 1 subfamily A member 2): biochemical pActivity 6.4
- MAPK1 (mitogen-activated protein kinase 1): biochemical pActivity 4.4
- AMPC: biochemical pActivity 4.05
- LMNA (lamin A/C): biochemical pActivity 6.18
- TP53 (tumor protein p53): biochemical pActivity 4.9
- SMN1 (survival of motor neuron 1, telomeric): biochemical pActivity 5.3
- MEN1 (menin 1): biochemical pActivity 4.9
- KMT2A (lysine methyltransferase 2A): biochemical pActivity 4.9
- IMPA1 (inositol monophosphatase 1): biochemical pActivity 4.55
